Organism: Mus musculus
Source: Enrichr library MGI Mammalian Phenotype 2017
Set type: genes associated with a phenotype

Genes (20):
Actg1, Adgrv1, Atp2b2, Cdh23, Col1a1, Cs, Fbxo2, Fign, Fscn2, Lrp2, Myh9, Myo7a, Ndp, Nfkb1, Ngfr, Polg, Ptprq, Slc44a2, Sod1, Tnfrsf11b

Gene set: MP:0004748 increased susceptibility to age-related hearing loss
